microRNA: mmu-miR-6978-5p
Species: Mus musculus
Database: DIANA-TarBase v9

Targets supported by HITS-CLIP (16):
- Rasa3 (RAS p21 protein activator 3)
- Cd69 (CD69 antigen)
- Fam168b (family with sequence similarity 168, member B)
- Ddit4 (DNA-damage-inducible transcript 4)
- Rpa1 (replication protein A1)
- Ddx21 (DExD box helicase 21)
- Dgka (diacylglycerol kinase, alpha)
- Bhlhe41 (basic helix-loop-helix family, member e41)
- Ubtf (upstream binding transcription factor, RNA polymerase I)
- Xkrx (XK related, X-linked)
- Gigyf1 (GRB10 interacting GYF protein 1)
- P2ry1 (purinergic receptor P2Y, G-protein coupled 1)
- Ago2 (argonaute RISC catalytic subunit 2)
- Galt (galactose-1-phosphate uridyl transferase)
- Plagl2 (pleiomorphic adenoma gene-like 2)
- Rras2 (RAS oncogene related 2)
